hypertrophic cardiomyopathy 3
Homo sapiens, Rat Genome Database disease ontology annotations

A familial hypertrophic cardiomyopathy that has material basis in heterozygous mutation in the alpha-tropomyosin gene (TPM1) on chromosome 15q22.

Identifier: DOID:0110309
Synonyms: cardiomyopathy familial hypertrophic 3; CMH3
Parent terms: is a familial hypertrophic cardiomyopathy
Evidence codes: EXP inferred from experiment; IAGP association of genotype and phenotype; ISS sequence or structural similarity

Genes annotated directly (1):
- TPM1 (tropomyosin 1): EXP from CTD; IAGP from ClinVar; IAGP from OMIM; 14 more
